Organism: Homo sapiens
Source: MSigDB 2026.2.Hs, GO biological process

Members (22):
CDX1, CDX2, COBL, CRB2, DLL1, FOXB1, FOXC1, FOXC2, LFNG, MESP1, MESP2, NKD1, NKX3-1, PLXNA2, PPP2R3A, RIPPLY1, RIPPLY2, SEMA3C, TAF10, TBX18, TBXT, TCAP

Set: GOBP_SOMITOGENESIS
somitogenesis
Exact source: GO:0001756
